Organism: Homo sapiens
Source: miEAA, miRPathDB GO Biological process mature

microRNAs (12):
- hsa-miR-130a-3p
- hsa-miR-135b-5p
- hsa-miR-144-3p
- hsa-miR-153-3p
- hsa-miR-199a-5p
- hsa-miR-26a-5p
- hsa-miR-3153
- hsa-miR-34a-3p
- hsa-miR-452-5p
- hsa-miR-574-3p
- hsa-miR-6733-5p
- hsa-miR-6739-5p

microRNA set: positive regulation of pathway-restricted SMAD protein phosphorylation
